GO term: ubiquitin ligase complex scaffold activity
Species: Candida albicans SC5314
Database: Gene Ontology annotations
Description: The binding activity of a molecule that brings together an ubiquitin ligase and an ubiquitin ligase-substrate adaptor, permitting those molecules to function in a coordinated way.
Identifier: GO:0160072
Parent terms: is a protein complex scaffold activity
Aspect: molecular function
Evidence codes: IBA biological aspect of ancestor

Genes annotated directly (3):
- CAALFM_CR00370WA (cullin): enables, IBA
- CDC53 (cullin): enables, IBA
- RTT101 (cullin): enables, IBA
